Smarcad1 (SNF2 related chromatin remodeling ATPase with DExD box 1) (part 4 of 4)
Mus musculus, TFLink, small- and large-scale evidence

Targets, continued:
Cacnb2, Smyd1, Gtsf1l, Dlx2, Fem1c, Hs3st5, Crppa, Ptov1, Rrp7a, Mia2, Cd74, Capn7, Mb, Irf9, Med16, Mpzl3, Mgarp, Ppm1e, Lyrm9, Pom121l2, Pdgfd, Dgkd, Wdr43, Taf7l2, Shisa8,
Slc43a1, Pdk1, Wipf1, Meis3, Psmb6, Enpp5, Cby1, Gm4791, Zdhhc20, Zfp839, Grin2c, Bnip3, Asb4, Zc3h4, Zcchc7, Alkal1, Vars2, Emc2, Tmem39a, Pde4d, Evc2, Swap70, Gm3404, Tmem238l, Prkd3,
Sardh, Parp4, Il36a, Calr4, Ltk, Muc6, Adcy10, Gng4, Raly, Dclk2, Fmnl3, Patj, Vmac, Scimp, Gfra4, Upf3b, E4f1, Cbx4, Gm5141, Dnaja1, Nagpa, Tmem230, Pitx3, Lrsam1, Clp1,
Rmp64, Gpn3, Zfp605, Ddx18, Pcm1, Snx10, Rftn2, Cep295nl, Kcnh8, Cpt1a, Angptl6, Plpp6, Hook1, Pdhb, Szt2, Rspo2, Miox, Mvk, Ryr3, Dhcr7, Shroom2, Nme2, Gm12886, Cdsn, Zcchc4,
Cnga3, Tmem150c, Arhgap24, Tlcd2, Mapda, Shc3, Slc16a10, Copz1, Ca5a, Wdr12, Myo18a, P2ry12, Phactr1, Ythdf2, Cpxm1, Slc25a10, Rarres2, Fmo3, Cfap300, Paxip1, Sh3bgrl2, Amph, Ephx3, Ccndbp1, Eipr1,
Nubp2, Mcrs1, Zfp326, Nde1, Arrdc2, Tex264, Bbs4, Cdh22, Arl5b, Pomt1, Zfp879, Rmi1, Mtnd2, Trbv15, Mios, Arl3, Rbfox3, Igsf11, Snap25, Mrpl45, Slc6a20b, Gabpa, Napa, Cdk1, Ankrd28,
C1galt1, Tmtc2, Mbp, Emc4, Tnp1, Tmem74, Immt, Anxa8, Rpl10, Acsf2, Ttc29, Nom1, Bcdin3d, Slc9a8, Poldip3, Slc4a1ap, Bcl9, Tspan12, Hmbox1, Cxxc5, Pak2, Rock1, Hsd17b14, Arhgap19, Rnf150,
Gm15217, Cul7, Cd1d2, Dapk3, Chek1, Gpx6, Nfkb2, Skic8, Snx15, Tns4, Daam1, Gm10715, Myo1e, Brd3, Cfap210, Cers5, Atp5mk, Ccdc191, Septin10, Sertad2, B4galnt1, Plppr2, Zfp36, Stxbp4, Tomm40,
Isl1, Nol8, Gpsm3, Qrich2, Pomgnt1, Spa17, Tfg, Gale, Klhl3, Emg1, Ifna5, Trdv2-1, Nadsyn1, Cdk10, Il4i1, Pvalb, Zscan22, Mab21l2, Lrrc9, Akap8l, Flot1, Mindy4, Defb11, Grin2b, Nek7,
Sugp1, Atf6b, Btf3l4, Pyroxd1, Lrrc20, Rfx1, Skida1, Gltp, Rpl30, Tcaf3, Spats1, Dus2, Scgb2b19, Gal3st1, Mtcl1, Dcp2, Fam53b, Tcf7, Spag16, Fam181a, Upb1, Amacr, Milr1, Spata2, Sgcz,
Rigi, Ripk2, Lrp2bp, Ceacam3, Mycbp2, Grm6, Usp12, Arpc1b, Hspa4, Ighd, Gamt, Ppargc1a, Unc79, Pm20d2, Tmem35b, Slc30a3, Ncstn, Mipol1, Appl2, Ift22, A130051J06Rik, Aurka, Sftpa1, Mapk8ip3, Cfi,
Cct4, Senp1, Snx32, Ano7, Atg13, Nr2c1, Fktn, Ube2c, Reep4, Commd2, Tmtc4, Prepl, Dmtf1, Mrpl3, Clns1a, Rbm34, Septin9, Mrpl36, Psmb3, Ptpn5, Tctn1, Fsip2, Herc6, Cx3cr1, Or5p59,
Mtor, Mepce, Ppp1r2, Cpsf7, Naa20, Trim13, Smg1, Rbm39, Gpr12, Pm20d1, Tmcc2, Tmprss11g, Ufd1, Tap2, Thbd, Prpf38a, Naa12, Sntg2, Thyn1, Rnf183, Ttc7b, Kcnk4, Srcin1, Nrxn2, Tex30,
Cbx2, Pepd, Trappc3, Serpinb6c, Mcrip1, Zfp251, Pgbd1, Sipa1l3, Ank1, Rtl1, Ankrd52, Ubash3b, Hoxb5, Numbl, Sec14l2, Cs, Uchl5, Cdc5l, Bbs12, Zdhhc18, Kazald1, Bacc1, Lipe, Rtn4, Trav1,
Gpx1, Tmem38a, Mtpap, Gm5475, Ptch2, Mettl9, Tmem44, Pml, Sdc2, Rsl1, Acer3, Usp47, Cyp2u1, Gbp8, Cela3a, Rps14, Mov10l1, Ppm1n, Hip1, Zfp36l1, Lrrc74b, Xkr7, Zfp382, Ppp4r1, Apold1,
Mkrn3, Retreg3, Dhx32, Oat, Arhgap27, Ranbp17, Psmb5, Cpne3, Lrrc14, Ly6i, Rbms3, Otos, Ubp1, Syndig1, Arhgef5, Plekhb1, Akt2, Cr1l, Lyrm7, Cavin2, Ndufaf2, Pkp1, Ldc1, Pmvk, Slc25a25,
Gcn1, Exoc4, Ccny, Tcn2, Zfp268, Slc26a1, Ccdc22, Irf4, Helq, Pax5, Mypop, Tnfrsf22, E130114P18Rik, Slc47a1, Klc1, Pcolce2, Zic4, Clpx, Syne1, Gas2, Pstk, Susd4, Cdin1, Cdca4, Map2k3,
Zfp784, Ncbp3, Dnajc21, Med24, Vwa7, Camta1, Atp5f1e, Slc17a1, Rcor1, Sgo2, Ccl3, Crmp1, Prim1, Rcsd1, Cep164, Mnat1, Bcl6b, Pcnp, Cert1, Inhca, Naaa, Gpc2, Fancl, Rangap1, Derl2,
Tex261, Epn1, Kctd9, Abcd4, Fgfbp1, Lrp5, Dock2, Defb30, Stom, Slc35a5, Herc1, Ascl5, Lrp3, Pate2, Mt3, Sf1, Zfp423, Ocm, 1500011B03Rik, Serpinb9, Aggf1, Cbr3, Csnk1g2, Lzic, Sap30,
Dmrt3, Fbxw4, Naa30, Lmf1, Ifnar1, Papolg, Mpp3, Ldhb, Utp25, Adap1, Pfn2, Paqr5, Chchd3, Pdss2, Nup133, Begain, Ikzf5, Acox1, Nradd, Pcmtd2, Sik1, Kpnb1, Hspbap1, Psma7, Trpm5,
Slc1a1, Serpina16, Slc35d1, Garin4, Spdl1, Arfgap2, Tceal9, Taf1d, Gm28043, Msx3, Atxn3, Mmp15, Tex10, Tbl1xr1, She, 9430097D07Rik, Stat5a, Ccdc28b, Cc2d1a, Cnn3, Sort1, Errfi1, Zc3hav1, Vamp1, Ska1,
Fbrs, Tsc2, Tnfaip2, Tmpo, Zfp119b, Cyp21a1, Hipk1, Kctd20, Podnl1, Tmcc1, Pola2, Sike1, Gm14443, Rnaseh1, C730034F03Rik, Polr3c, Sirt6, Tra2a, Stoml3, Slc9a9, Gabpb2, Sec14l1, Rgs9, Ippk, Pdzk1ip1,
Zfp597, Glt8d1, Tmprss4, Plekhb2, Slc9b2, Epn2, Abca2, Tmem109, Fry, Med17, Rnf20, Agmat, Mcmbp, Cyp3a13, Unc13d, Dmc1, Gpihbp1, Herpud2, Rad1, Gm27029, Nup43, Zfp455, Sectm1b, Fitm2, Zfp874b,
Gk5, Syap1, Slc16a14, Mllt10, Ndor1, Vta1, Fam91a1, Spcs2, Rps6kc1, Rab35, Oxct2a, Phf3, 4930507D05Rik, Psmd8, Icmt, Wee2, Septin11, Hexd, Rapgef2, AU018091, Rhou, Golga7, Dnah7b, B4galt5, Tstd3,
Pkig, Nmt1, Igbp1, Cubn, Mlx, Me3, Gm29609, Rex2, Tut7, H1f0, Atrnl1, Tlr2, BC029722, Apoe, Xrcc2, Nfx1, Tmem94, Pbxip1, Adam32, Msh3, Rab11a, Sprr2k, Pcmtd1, Cradd, Or1ab2,
Plxnc1, Adamts7, Slc39a6, Samd14, Nudt1, Svip, Drg2, Ube2q1, Phip, Tmem97, Peak1, Hsd17b3, Helb, Zfp729a, Acbd6, Shprh, Igf2r, Gspt1, Ak9, Dnajc9, Bad, Park7, Synpo2l, Gpatch2, Gm29427,
Zbtb37, Ccdc170, Pitpnb, Tmc4, Mcidas, Gm9758, Prss34, Nfix, Ttc5, Rsph3b, Mmp13, Taf1b, Ankrd13d, Stard3, Slc37a2, Zfand1, Ccr2, Gm29394, Fstl3, Ap5m1, Tspan4, Gorasp2, Fam221a, Grin1, Vma22,
Kif21a, Lrp8, Lyrm2, Grk4, Foxd2, Sass6, C2cd2l, Slc26a2, Plxna2, Fbxo47, Chmp4b, Pde7b, Cyb5d2, Gm8439, Ilrun, Sidt2, Asap3, Ppp1r12b, Inpp4a, Adgra2, Rab30, Wnt2b, Rtn2, Zfc3h1, Agap3,
Mroh4, Copb1, Pank4, Smc1a, Dcph1, Gsk3a, Ufsp2, Stard7, Cux1, Greb1l, Capn3, Bicc1, Trp53inp2, Siglecl2, Fpgt, Zfp683, Cd55, Cdh23, Rapgef6, Uba2, Casp2, Imp3, Slc35b4, Necab2, Chkb,
Radil, Tspan9, Ccnl1, Inka1, Terf2, Tmem126b, Ythdf3, Ing2, Med13, P4ha2, Inf2, Ifi206, Tmod1, Lca5l, Nbas, Rbm15, Scin, Hgsnat, Ak2, Edem2, Zdhhc5, Rlim, Tmx1, Gm10382, Pitpnm1,
Gdf2, R3hcc1, Rsad1, Oard1, Gys1, Ddx46, Chmp6, Catsper2, Bicral, Rerg, Nckap1l, Cx3cl1, Prrc2b, Glrb, Trgv2, Phactr4, Insyn1, Bche, Naif1, 4833439L19Rik, Lonp2, Asap2, Adamtsl3, Cops9, Xpr1,
Slc46a3, Atp5me, Zfp87, Lman1l, Tll2, 1700012B07Rik, Nisch, Il1r1, Mtmr2, Arrdc3, Csf2rb, Rmdn2, Calm1, Igkv1-135, Vax2, Katna1, Zfp940, Gm10719, Col27a1, Hopx, Gm20449, Vwa3b, Kdm4a, Ahsa2, Trip4,
Gabre, Ahcyl2, Ankrd17, Unc50, Flot2, Ccng1, Maf1, Usp44, Slc25a17, Itpr2, Cbx7, Arf2, Mbd4, Cinp, Fam219a, Tet3, Lsm3, Nepn, Scnn1b, Tcp1, Gmnn, Nob1, Cxcl2, Zbtb3, Ufm1,
Limch1, Slc39a9, Trim36, Keap1, Lysmd2, Rps6ka6, Ier5, Wasf2, Plxdc2, Nudt3, Izumo1, D930020B18Rik, Ace, Mctp2, Fbxo8, Hemk2, Syp, Sfrp4, Slc25a36, Rpl36a-ps1, Dmwd, Ada, Yae1d1, Palm3, Bcl7b,
Cyp4b1, Gas2l1, Or5m11b, Cass4, Timmdc1, Fgd5, Timm10b, Gm10717, Zscan12, Kri1, Usp31, Scarf1, Ints2, Rpap2, Gria2, Sox30, Dennd5a, Gm20696, Brd10, Ighv1-12, Slc43a3, Hirip3, Hcar2, Itih1, Cd93,
Crem, Chpf2, Slc9a1, Gpatch11, Tomm6, Serpinb1b, Fam193b, Ngdn, Dph3, C1ql1, Gm28044, Dtwd1, Pigt, Rtn4r, Epas1, Ccnb1ip1, Alg3, Sag, Ppp2cb, Eif3k, Arl6ip6, Fasn, Mybl2, Sema3g, Crim1,
Rabif, Klhl11, Ociad1, Myo5a, Cfl1, St8sia6, Cotl1, Stk31, Pex5, Cabin1, Fdxacb1, Abhd8, Map4, Otop1, Sparcl1, Dhrs3, Pemt, Pde6a, Prpf40b, Ckmt1, Pramel13, Fhdc1, Dcaf6, Mprip, Tmem237,
Osbpl1a, Sult6b2, Lrrc2, Map7d1, Pxdn, Yif1a, Ptgr1, Or14j4, Exosc8, Ptpn7, Tmem9, Galnt10, Bbc3, Chmp3, Slfn8, Klhl14, Nanos2, Oser1, Dppa5a, Ece2, Lpcat2, Rnf170, Leng8, Dnah14, Cckar,
Bin3, Lrig1, Klk1b27, Wnk2, Thnsl1, Nrip2, Gpr176, Map2, Supt4a, Stat6, Rpl11, Ncapd2, Cmtm7, Wrap53, Lrrc8a, Asap1, H1f6, Ace3, Rbks, Ska2, Vcan, Mettl14, Opn3, Psma6, Vmn2r104,
Fkbp9, Btbd8, Mtf2, Prps2, Tmem248, Mcl1, Septin1, Adam15, Trabd2b, Slc15a1, Xrn1, Exoc1l, Heatr6, Bms1, Kcns3, Tln1, Rragc, Psmc1, Parp11, Ndufa3, 4933430I17Rik, Rpgrip1l, Ntn4, Atp5if1, Ankle1,
Timm10, Zfp786, Naglu, Bicd1, Asf1b, Serinc3, Arsg, Nsmce4a, Ca13, Baiap2l1, Ifitm3, Gcat, Cisd1, Vps26b, Pramel31, Mdh1b, Arpp19, Iffo1, Ddx52, Kdelr1, Frg1, Chst7, Snrnp200, Ppfia4, Msi1,
Phc2, Cep89, Npepps, Dtx1, Alox8, Eif2ak2, Cacna1h, Rxylt1, Mrpl35, Spint2, Acer1, Atp5po, Uqcc5, Klk1b1, Suv39h2, Or1j11, Trmt61a, Tbx15, Samhd1, Plac8, Armc8, Abhd3, Rint1, Nipal3, Dppa4,
Glmp, Stra6, Aasdh, Zfp457, Isoc2b, Sra1, Ift74, Asrgl1, Hpn, Armc6, Btbd17, Muc5b, Btbd16, Polr2m, Rrp36, Cd8b1, Bmp1, Enoph1, Erg, Lrfn5, Tardbp, Evi5l, Fbxo27, Rpl34, Xpo6,
Cxxc1, Etfrf1, Slc35g3, Fam168b, Ptpn13, Adk, Arhgef2, Nap1l4, Acsl3, Suds3, Rasgef1c, Sltm, Zfp346, Traip, Rrm1, Rpl18a, Mettl17, Speg, Wrn, Rogdi, Themis3, Spns1, Mindy3, Irag2, Nxpe5,
Sgce, Mlh3, Nemf, Skor2, Cyp2r1, Padi2, Rdh16f1, Pex11b, Micos13, Mmadhc, Scrt1, Tmem68, Selp, Rab40c, Klhl28, Gstt1, Inca1, Slc22a16, Irx2, Qng1, Slc38a6, Ggcx, Tmem144, Klrb1b, Lctl,
C1rb, Ube2u, Tbx3, Lrp6, Mospd2, Cdv3, Krt10, Tmem114, Lrrc4c, Smim18, Dock11, Tmprss5, Pde7a, Htra3, Shisal2b, Lmo4, Slco1a1, Gdf9, Prlr, Pet100, Mfap1a, Zfp788, Tmem115, Mycl, Ldlrap1,
Rbm7, Zdhhc25, Nop16, Cfap54, Coro2b, Phax, Kctd12, Gm14496, Col11a2, Mapk4, Cimip2c, Orc6, Tipin, Pax1, Nckap5, Sox12, Fgfbp3, Wnt5b, Zbtb38, Gnpda2, Ephx4, Hoxd1, Pld3, Prkdc, Trex1,
Bpnt1, Ern1, Robo1, Mdga1, Dpf3, Homer3, Gin1, Muc20, Hus1, Rfx7, Pacrg, Grik3, Rab10, Per2, Tmem50a, Th, Ankrd46, Cdca5, 4933424G06Rik, Exoc2, C4bp, Gps2, Folr1, Obscn, Carinh,
Sqor, Nap1l5, Pafah2, Ciz1, B3gnt5, Trim9, Atxn7l3, Slc41a2, Ttc39c, Gadd45b, Snx21, Bptf, Arfgap1, Rdh11, Cfap184, Ramac, Cped1, Psmd2, Clec4g, Slc25a28, Rfx6, Il4ra, Tpm4, Prkn, Mcm10,
Nsmce3, Fabp3, Rcbtb2, Otud6b, Ets1, Dnajb5, Fanca, Myoz2, Kif2b, Mettl26, Igsf10, Ccdc9, Lxn, Rdh14, Eef1e1, Pkd1, C2cd2, Dedd, Fyb1, Tnik, Zfp658, Srek1ip1, Xkr6, Trp53, Scamp4,
Tmem88, Creb1, Kcnj2, Stk32c, Brpf1, Dcp1a, Slfn3, Ice2, Shroom3, Atp6v1g2, Mbtps2, 2610318N02Rik, Myo19, Atosa, Stxbp2, Arid1a, Styxl1, Lrriq3, Gm5134, Grb2, Dusp5, Fam3d, Ears2, Drc2, Ptpn12,
Ngef, Nfat5, Kif1a, H2-T24, Ubr1, Rdh1, Zfp800, Rp9, 9430015G10Rik, Dcst1, Cald1, Cpsf3, Mafk, Mafg, Slc6a6, Npffr1, Mdh2, Apoo, Socs7, Acox2, Slamf6, Aga, Fam204a, Thoc6, Rab17,
Ncor2, Selenof, Clmn, Frmpd1, Hoxa5, Dhh, Ptprj, Tmem106a, Mmp9, Itch, Dcaf17, Zfp105, Parn, Mical2, Lefty2, Hectd4, Ina, Sphk1, Slc23a1, Fam162a, Synj2bp, Pdhx, Atg16l1, Usp13, Slfn5,
Ypel1, Cln5, Minpp1, Tmem215, Slc25a29, Mrps14, Myo6, Cep70, Esr2, Ptprh, Rrp8, Rnf167, Nol11, Jag1, Magt1, Kbtbd8, Spty2d1, Smc1b, Zfp94, Rem1, Ccdc184, Or52u1, Setd5, Alg11, Maco1,
Upf3a, Dhx38, Pde4c, Sdf2, Qrsl1, Snx29, Tbk1, Tm9sf1, Mphosph9, Arhgdib, Nacc1, Baz1a, B3glct, Rad9a, Chchd10, Pcdh8, Arhgap39, Mastl, Zbtb14, Sdccag8, Prr5, Qtman, Slc25a14, Tmem170b, Large1,
Rpl18, Rnls, Hint2, Arhgap22, Cwc27, Ajuba, Cers1, Uggt2, Cachd1, Hook2, Jkamp, Thap7, Tmem160, Cfap410, Zfp219, Dnajb2, Spryd7, Mthfr, Tpgs2, Tctn3, Tollip, Stag1, Pgap6, Ube2t, Cyb5d1,
Slc44a3, Jrkl, Ppargc1b, Rspo1, Stx2, Npas2, Myo1b, Srpk3, Cystm1, Slc30a9, Dnah7a, Zfp472, Cd247, Mtco1, Mtmr9, Tesc, Ate1, Pabpc1l, Il17d, Ahcy, Fryl, Bud13, Ptchd3, Klf9, Dcaf10,
Cav1, Has2, Gypa, Tnrc6c, Zmiz2, Fanci, Tmem53, Gid4, Cwc22, Nbn, Hcn3, Lpar3, Ncdn, Ppp2r1b, Tmem231, Wfdc5, Golgb1, Rasl11a, Ralbp1, Gm42957, Tasor2, Coro2a, Cdkn2c, Slc50a1, Doc2a,
Pla2g15, H2ac23, Wdr53, Bend3, Atp5mc3, Rccd1, Zswim5, Pramel25, Timm22, Tubg1, Usp46, Raet1e, Sybu, Clcnkb, Nktr, Polr2l, Dpp9, Cep250, Tfpt, Wdr18, Zfand5, Mdc1, Cntnap5c, Anapc13, Kcna2,
Bok, Slc10a7, Fam120c, Ank, Coro6, Tacc3, Mtfr2, Spice1, Pitpnc1, Rnf103, Dnhd1, Rims3, Myo1c, Pinx1, Rida, Pcdh17, Pygo2, Abca8b, Hexa, Gss, Mog, Capstert, Il27, Gtf2h5, Rpl9,
Nvl, Lca5, Psors1c2, Pikfyve, Mill2, Vmn2r74, Klrb1a, Hcfc2, Rnf4, Aipl1, Per1, Eif3f, Sumo1, Taf7l, Tbc1d15, Dcp1b, Mus81, Dennd4a, Sult5a1, Ralgapa1, Syt4, Orai3, Tifab, Igsf1, Efr3a,
Lrr1, Gm10406, Tjp3, Ifnar2, Ss18, Src, Nt5c, Mark1, Yme1l1, Usp21, Slc9a2, Pik3r3, Cnot7, Gm27027, Vps72, Dzip1l, Samd4, Pld1, Map3k2, Npy5r, Mief2, Atp10d, Irx1, Pou3f2, Dpys,
Ndufa2, Dnajc5, Casp8ap2, Eprs1, Akap8, Mkrn1, Tnc, Pcsk1n, Foxi3, Rnf145, Zfp282, Lgalsl, Cldn15, Tia1, Rbx1, Parp8, B3gnt2, Slc5a6, Il6, Eif1ad, Slc66a3, Defb42, Alk, Kcnk3, S100b,
Synpo, Zfp383, Gabra5, Ccdc181, Ntrk1, Cramp1, Rap1b, Rragb, Kcnj11, Ccdc180, Nyap1, Dctn1, Gon4l, Use1, Mrgprd, Ppan, Ptpru, Usp38, Thsd1, Polr3g, Pigh, Tm4sf19, Stk4, Ddx31, Or8s5,
Sypl1, Cdkn2d, Kcnf1, Rela, Pax7, Cntfr, Brox, Sec31a, Pkmyt1, Ipp, Gtpbp8, Wdr7, Nanos3, Pfdn2, Deptor, Rabl2, Tmem79, Ptprt, Scrt2, Snrpa1, Plppr3, Efna3, Ly75, Cep350, Map3k14,
Arfgef1, Tmem128, Abcg5, Snrpb2, Ciao2a, Cand2, Senp6, Ncf1, Rsf1, E030030I06Rik, Stk38, Slc16a1, Hsd17b8, Ak4, Galns, Barx2, Zfp1, Dnajb14, 1700064H15Rik, Fads2, Trim29, Rexo4, Rbm5, Numb, Get4,
Zfp706, 5730596B20Rik, Ogt, Actb, Sfxn4, Cd48, Ube2w, Atf7ip, Tle6, Galnt16, Pa2g4, Cyp4f13, Zgpat, Washc4, Pcif1, Cptp, Itga7, Ints13, Flcn, Kat7, Creb3l2, Oasl1, Rhot1, Memo1, Efemp1,
Sgsm3, Gzf1, Ark2n, D17H6S53E, Prune2, Dcdc2b, Tshr, Zyx, Eras, Polr3b, Zfp41, Atg3, Kif21b, Mrps16, Zfp949, Gm10840, Zfp429, Gm20604, Napepld, Krt79, Abhd14a, Ift88, Ywhaz, Mrpl42, Csf3r,
Vmn2r27, Osbpl10, Cblc, Jakmip1, Pdzrn3, Vipr1, Aif1l, Eif2b3, Lnpk, Cldn6, Ptk2b, Aass, Ighv1-78, Sox6, Atf6, Ssmem1, Gm11168, Edc4, Gclm, Ogfod2, Mettl25b, Nudt18, Vcpip1, Hspbp1, Zfp384,
Zfp143, Nkiras2, Ndc1, Ctnnd1, Faf2, Usp45, Fth1, Kpna7, Trabd, Gsdmc, Csnk1a1, Nhlrc3, Tjap1, Plpp5, Myh10, Gm5148, Mnd1, Cntrl, Plekha6, Igkv5-39, Nsf, Klkb1, Siae, Ntrk2, Pla2g12a,
Tmem147, Fsbp, Matn3, Tprn, Txndc9, Hgfac, Aurkaip1, Tprg1l, Wdr17, Eif3c, Dclre1a, Ms4a1, Serpini1, Serpinb6b, Rdh7, Mta3, Snx19, Ttc12, Fbxl22, Marchf5, Rnasek, Nup54, Tmc5, Pik3c2g, Ndufc1,
Bdkrb2, Prex1, Pabpn1, Ctf1, Nr3c2, Tpra1, Dennd5b, Rras2, Sv2a, Phf21a, Vmn2r90, Trim23, Hcn4, Or4d1, Clk1, Mad1l1, Klk14, Atosb, Elac1, Trmt10a, Zfp267, Gorab, Safb2, Bod1l, Apob,
Glod5, Gpat4, Nadk2, H4c1, Chic1, Mtnd1, Actg1, Sec61a2, Ighv8-5, 1810024B03Rik, Cd38, Gk2, Tmem64, Ubxn4, Derl1, Dapp1, Sars2, Tsnaxip1, Atic, Tbc1d19, Nkain3, Spdya, Vmo1, Pold1, Vwa3a,
Gtf2f2, Dync2li1, Zbtb40, Traj45, Ulbp3, Mob3b, Trim35, Lmntd1, Shb, Mtarc1, Btg2, Traf6, Kcne1, Zmynd19, Vstm2l, Cited2, Cabcoco1, Smad5, Gm17606, Ngb, Plekha7, Paqr6, Ttc8, Kcnh6, Rnf5,
Cep72, Twf2, Alpl, Hook3, Usp30, Sumo3, Srl, Grwd1, Pkhd1, Gnl2, Cfap61, Aplf, Gabrd, Cgref1, Tnfrsf1a, Klhl35, Gpbp1, Vapa, Adcy1, Rrn3, Fas, Bst2, Tll1, Mia, Pou6f1,
Tmem67, Polr3e, Scaf11, Zfyve21, Arhgap17, Faah, Asah1, Txlna, Stx16, Rtn1, Zfp54, Col9a1, Hmbs, Sbf2, Dact1, Nav3, Ngp, Vegfc, Gpr158, Trp53rkb, Dnajc25, Szrd1, Cd28, Mplkipl1, Bean1,
Pfdn5, Cldnd2, Commd7, Stk25, Rhd, Mrpl11, Epb41l1, Lgsn, Aldh1b1, Mtnap1, Pdia3, Dnajc28, Ldah, Zfp691, Psme3, Cyb5rl, Pdp2, Wapl, Snhg16, Acyp1, Dhx29, Pcdhga4, Ndufb3, Rab23, Rfng,
Zfp865, Ap2a2, Hspa5, Adat3, Tmprss3, Fcf1, Esp8, Man1c1, Nln, Mgat1, Ube4b, Pop4, Chd5, Syngr4, Sema5b, Larp1b, Gm10654, Cmtr1, Akr1c13, Slc7a1, Ppfia1, Il11ra1, Thtpa, Hrob, Pgd,
Pear1, Or2w2, Abca15, Ilk, Npy2r, Afdn, Zswim4, P2rx3, Hmgb3, Sin3b, Gm10762, Avl9, Phldb1, Ufsp1, Atr, Gata6, Ccdc121, Fbxl6, Ggt7, Chrnb1, Stradb, Gpha2, Wdr59, Arpc3, Alpk2,
Fbxl14, Tlr5, Cyth2, Fbxw9, Smarcc1, Dnajc15, Gpr137, Cd8a, Mlycd, Dmrta2, Furin, Smc3, Mad2l1, Dmgdh, Jmjd6, Smg9, Trim54, Wdr47, Mmp17, Ncoa5, Mef2d, Vps13d, Zfp648, Grm8, Abhd2,
Bltp3b, Mfn2, Pithd1, Sipa1l1, Ndufv1, Robo4, Olfml2a, Akr7a5, Phgdh, Atp11a, Slc7a12, Or2c1, Pou3f3, Gng12, Ankrd13a, Smim29, St3gal2, Olig2, Acta2, Lrguk, Mcoln1, Fam98c, Armh1, Igfn1, Arsa,
Atp6v1f, Gm43302, Vgll4, Serhl, Zfp995, Zfp420, Esr1, Ankrd39, Pnpo, Dot1l, Gprin3, Git2, Ipo13, Kat6a, Ccdc179, Rhbdl3, Pphln1, Camk1d, Tmem25, Gpr25, Adamts16, Mapre3, Camkk2, Ino80d, Fip1l1,
Epha4, Slc1a5, Gask1b, Dnase2a, Crebl2, Cenpx, Lamtor1, Limk2, Osmr, Zfp385b, Tmc3, Rapgef1, Gpatch1, Fbxl12, Nudt9, Cacng2, Zfp790, Angptl8, Mras, Atg2a, Bmp2, Shcbp1l, Arsk, Ticam2, Abhd15,
Sirt7, Esyt2, Pkn3, Slc60a2c, Mrpl51, Atp8b2, Ppm1a, F7, Sgsm2, Gm43720, Sumf1, Ripk1, Scfd2, Dna2, Ezr, Mapk12, Higd1c, Kdm4d, Sall4, Pkm, Obsl1, Kmt2e, Tmem201, H2bw2, Cnksr3,
Nemp2, Gm21886, Glmn, Gulp1, Cetn4, Ankib1, Sf3b1, Ubxn7, Tspan2, Cldn10, Rfc4, Mboat7, Drc5, Pibf1, Gli1, Midn, Pdzd2, Slc35d2, Gimap9, Tcf4, Mvb12a, Kbtbd12, Ncln, H2bc4, Ass1,
Cypt4, Drosha, Iqank1, Arid1b, Panx2, Cdk11b, Chtop, Tsc1, Smco4, Angptl1, Dnttip1, Def6, Pex14, Pon3, Foxf2, Ehd3, Fam234b, Adgrv1, Dnaja3, Coro1a, Fam76b, Plbd1, Vmp1, Abca17, Slc16a3,
Zfp740, Grk6, Cyb5r2, Psph, Iqgap3, Trim39, Aasdhppt, Zfp592, Atad2b, Malt1, Pdcd10, Ephb6, H2az2, Rnf216, Spire1, Agbl5, Cnot2, Herpud1, Tmem220, Sim1, Spc24, Plcl1, Csl, Mybpc2, Zdhhc19,
Wnk1, Map3k1, Rnaseh2c, Prkag1, Pttg1ip, Smim7, Aida, Hdc, Tcf7l2, Wdpcp, Dynll1, Cgas, Hadha, Hrh2, Trip12, Pdzd7, Psmd13, Hdlbp, Zfp551, Wtip, Pidd1, Cep290, Zcchc14, Ttc4, Oog4,
Ston1, Ctnnbip1, Trim17, Brdt, Hoxb9, Atg2b, Wdr86, Srrm3, Mplkip, Leprot, Tlr6, Clic6, Fam151b, Adrb3, Ctrl, Med29, Txndc17, Grn, Nudt21, Fabp12, Tmem135, Sdf4, Apobec4, Dnaja2, Eif4a1,
Marchf3, Hoxa3, Nrsn1, Rtraf, Cfap70, Srsf5, Tcaf1, Fzd7, Fam131a, Slc30a1, Ywhae, Jmjd4, Gpat3, Dhps, Khk, Zfp445, Efcab3, Gtf2b, Fam47e, Stox2, Zfp7, Jph4, Rnf146, Baz2a, Zfp558,
Prmt9, Scara3, Wdr70, Cfap77, Polr1h, Hipk3, Tfam, Smad7, Ppp4r3a, Zfp180, Slc10a2, Nexn, Tsc22d1, Tspan1, Rab36, S1pr3, Ccdc188, Psmb4, Supt5, Ankrd34a, Mrpl50, Slc16a4, Ckap2, Sp9, Rbis,
Ezh1, Cyp2a5, Degs2, Cacng8, Atp7b, Stk35, Parva, Oaz1, Negr1, Atraid, Runx1t1, Tspear, Eef2, Ms4a10, Map4k5, Senp8, Zc3h3, Tmem91, Tc2n, Rft1, Polg, Sohlh2, Eif2ak3, Pnldc1, Rps15a,
Slc30a7, Socs2, Erbb3, Tmem129, Daw1, Nkx2-2, Ms4a13, Smg7, Or1m1, Crhr1, Rps16, Ddb2, Sgpp2, Naa40, Daglb, S100a16, Lrrc59, L3mbtl3, Pax2, Psmd3, Spata33, Fbp1, Ppp6r3, Zfp609, Nfib,
Upp1, Cdh18, Polq, Tbc1d14, Prpf6, Clspn, Wdr27, Rab1b, Desi2, Urgcp, Gm3727, Armc2, Procr, Pxmp4, Rhobtb3, Usp36, 4930555F03Rik, Smchd1, Mylpf, Farp2, Mex3b, Ankrd42, Far1, Nub1, Uqcc2,
Cimip3, Dpep3, Mrpl17, Mbd3, Tmprss11c, Trappc2b, Nudt5, Lmo2, Katnip, Pabir1, Wnt9b, Tal1, Cdk4, Klf11, Fnd3c2, Rapgefl1, Ppa2, Zscan20, Psmd9, Prkce, 1700001O22Rik, Sumo2, Ercc6l2, Ggct, Pla2g6,
Ywhah, Lpin3, Fzd10, Or12d14-ps1, Zfp821, H1f4, Ninj1, Ppp1r35, Fbxl7, Hr, Nans, Arf4, Ppp2r5e, Fam149a, Mphosph10, Rps10, Zfp759, Fer1l5, Clcn4, Mrps22, Celf3, Csf1r, Ttyh2, Ldb2, Tesk2,
Apon, Gtf2h2, Mrpl33, Chst9, Ppm1j, Mphosph6, Anapc11, Stip1, Trpa1, Or14c39, Mettl24, Khdrbs1, Kcnj6, Ctbs, Zswim2, Trap1, Ciao1, Slitrk5, Uba7, Garin5a, Tpd52l1, Fmn2, Slc37a4, Trappc1, Ppfia3,
Ebf1, Cdadc1, Faxc, Abitram, Mzt2, Zfp169, Ddx49, Pmm2, Bend7, Hdac11, Ipo11, Nicn1, Cyb5a, Pms2, Kcnh4, Abhd17a, Mtbp, Rpl26, Mst1, Myzap, Zfat, Dusp13, Ubn1, Pop5, Elp3,
Ankrd61, A930004D18Rik, T, Dpm2, Gsc, Hmx2, Alg8, Hspb6, Slc6a3, Ntan1, Neb, Pcdh19, Pcdhga7, Ube3b, Trim24, Rbm14, Mcm3, Phldb2, Hnrnpr, Mapkap1, Pmpcb, Tnfrsf17, Dixdc1, Gls, Srf,
Aldh9a1, Eya2, Ep400, Brap, Bivm, Ighm, Bola3, Ugt1a6a, Erap1, Oca2, Sertad1, Pik3cb, Vash2, Tpp2, Dus4l, Oscp1, Tmem123, Ano3, Sft2d1, Fyn, Cggbp1, Actr3, Tyms, Cstf2, Sla,
Bnip1, Cd276, Gnal, Slc7a8, Pold2, Abcf2, Kctd21, Mtr, Cripto, Skic2, Xab2, Ca11, H2-M3, Cpsf1, Gmeb1, Zfp747l1, Wnk4, Spata6, Ece1, Tmem54, Tnfrsf11a, Tmem186, Ankrd27, Cbll1, Plekhd1,
Mapk1, Ddx51, Slc9a3, Kdr, Gm13547, Itgb4, Dync2h1, Ces2h, Pros1, Ppbp, Bcl10, Chat, Ttll3, Kxd1, Crtac1, Hdac8, Kdm5c, Dctn5, Wwp2, Sorbs2, Aopep, Lix1, Glyr1, Dse, Ctbp2,
Rita1, Pgls, Lhx3, Nipsnap3a, Ndufb6, Acy1, Bmp8b, Ybx3, Cdh1, Rpp25l, Mybpc3, Orc4, Trp73, Dcaf11, Aldh1l1, Nsun4, Epha5, Or11a4, Ciao3, Cibar1, Ccsap, Nifk, Mtmr11, B2m, Slc45a2,
Tmem11, E2f1, Gm6871, Tmem176a, Nags, Ndufb9, Colgalt1, Catsper4, Hyi, Noazfp, Golga4, Sema4c, H2bc1, Gm21411, Plxnd1, Accsl, Ints14, Usp5, Foxe3, Muc1, Ipo9, Lad1, Cnrip1, Tlnrd1, Gm10775,
Rnf157, Ppp2r5b, Orc5, Atp8b3, Wfs1, Caskin2, Ppil2, Tmem243, Aldh1a3, Tmem38b, Taf1a, Prss12, Kcnj13, Sart1, Celsr2, Atox1, Ccdc59, Nfasc, Maml2, Rbm18, Krt19, Rab3ip, Gcc2, Slc36a2, Lsr,
Traj32, Zfp512, Atp6v0d1, Kmt2d, Ikzf4, P4ha1, Eed, Hoxa1, Trank1, Mfsd1, B3galt1, Hpx, Rcn1, Adamts10, Cpq, Aspscr1, Stxbp6, Mast1, Myc, Blmh, Nlrp10, Lrig2, Asb8, Trnp1, Lrrc69,
Pde4b, Wnt7b, Mettl23, Gp1bb, Abi2, Dph7, Lamp2, Dgka, Selenoh, Shroom4, Hdhd2, U2af2, Ints12, Aagab, Itfg1, Porcn, Ms4a6b, Glis1, Lipk, Txndc11, Arhgap28, Sec61bl, Kiaa1522, Tango2, Birc6,
Pigu, Flad1, Parl, Cyp2j6, Brd1, Mvd, Psmc4, Pof1b, Coq7, Ccr5, Erbb2, Grep1, Ptrh1, Hs2st1, Hras, Emc1, Ccpg1, Clec18a, Slc9d1, Inpp5f, Cebpe, Dtx4, Mpz, Nin, Ppox,
Siah2, Dimt1, Trim26, Atp6v1e1, Tex44, Usp16, Mpi, Myo5b, Pcdh1, Tbx5, Siah1a, Pramel6, Kbtbd6, Nomo1, Pglyrp3, Crip1, Siglech, Haus6, Grxcr2, Cidea, Il17ra, Ano4, Ptgis, Sla2, Spsb3,
Mpo, Satb1, Foxg1, Cirsr, Fcho2, Acsbg1, Gm37988, Ppfibp2, Ccdc92, Ncoa2, Dst, Rab26, Tnfrsf11b, Ranbp2, Mpnd, Adam18, Snap23, Mterf2, Nme5, Fam227b, Or6s1, Pfkfb4, Pld6, Ywhag, Rangrf,
Arhgef6, Etv6, Atp5f1c, Zbtb4, Topbp1, Arl2, Ube2v1, Acer2, Hgf, Bet1l, Ipmk, Sox14, Ulk4, Ciita, Adgrg6, Pus7l, Msl2, Gsk3b, Fam53a, Llgl1, Rabl3, Pank1, Gm20662, Stx1a, Grik2,
Tmem229b, Ston2, Gm3625, Lrba, Sppl2a, Dnm3, Brwd3, Tomm70a, Zfp512b, Aftph, Cdk5rap1, Clk3, Gpr45, Gsdme, BC106179, Fancd2os, Thap3, Ghdc, Cd2, Nlrx1, Cabp1, Snrpf, Coa3, Hoxd8, Qrfp,
Ppm1g, Pcdhga1, Naa15, Rab3gap1, Apoc3, Defb6, Mrpl48, Mgat2, Scn1b, Snapc4, Gm11627, Pigv, Oxct2b, Nfe2l2, Secisbp2, Bzw2, Lrif1, Maml3, Gm11110, Krit1, Bcs1l, Zfp185, Chchd4, Tac1, Bap1,
N4bp2, Tmem200a, Igfbp2, Lrrc47, Atg4c, Ywhaq, Ccdc73, Ints8, Cox6c, Myg1, Ergic1, Tcea3, Muc2, Zbtb7c, Rnf8, Adamts14, Rnf123, Arl8a, Arhgap45, Bmf, Ccdc38, Rttn, Serpinf1, 9430069I07Rik, Cux2,
Fntb, Cdca3, Lig4, Slurp1, Sorl1, Notch1, Mapk1ip1l, Glul, Cenpf, Naga, Eif3m, Zc3hav1l, Fbxl15, H1f8, Nop9, Ccdc63, Gm16503, Aurkb, Ralgapa2, Rngtt, Hnrnpul2, Ca1, Gcdh, Zmat5, Fkbp6,
Dnah2, Macroh2a2, Armcx1, Kcnj3, Piezo2, Slc25a13, Fez1, Spta1, Tmem59, Bard1, Klhl18, Dpy19l2, Cyld, Map3k8, Pias3, Prr15l, Crhbp, Lhx2, Kcnj15, Krt71, Csnk2a1, Nsun3, Mrps25, Chpt1, Trp53rka,
Cdk9, Nubp1, Tom1l2, Adnp2, Cxcr5, Stard4, Pamr1, Fhip2a, Slc52a3, Slco1a7, Fmnl1, Heatr5b, Hsd17b4, Ppme1, Otoa, Atp2c1, Nat8f3, Ubr7, Vmn1r218, Jmjd7, Ctrc, Rad18, Ttc21a, Smc4, P3h4,
Col18a1, Hrc, Grip1, Gm9776, Ankrd40, Sh2b3, Tti1, Vamp5, Rbp4, Rusc1, Fars2, Cacna2d4, Ctnna1, C3, Clip1, Zbtb18, Ormdl1, Homer1, Lrit3, AU041133, Noxo1, Zfp989, Ccdc93, Bid, Acot13,
Gm12728, Fezf2, Gyg1, I0C0044D17Rik, Sema4f, Spag8, Spring1, Fblim1, Mthfd2, Ist1, Glp1r, Coq8b, Xntrpc, Taok1, Ssna1, Rrs1, Apoa1, Mib2, Slc15a3, Mxi1, Chst2, Rexo5, Flvcr1, Spsb4, Mapkapk3,
Zfp628, Cant1, Zfand4, Hddc3, Cltc, Fam161a, Hif3a, Mapk10, Rfxank, Msx1, Spaca6, Pnp, Pls1, Gtf3a, Ripk3, Hap1, Ebf4, Borcs8, Il33, Ankzf1, Syt9, Slc35f5, Gla, Lrrfip2, Irf8,
Rcn3, Ttc7, Zfp114, 3110082J24Rik, Tpi1, Pomp, Mrnip, Ctps2, Ube2i, Dhrs2, Eif4a3, Dscc1, Xrcc6, Hus1b, Unkl, Hnrnpdl, Tmt1a, Trappc14, Tcl1b2, Acyp2, Metap2, Klhdc8a, Wdr45b, Id3, Cox18,
Pi4ka, Lrrc28, Dazap1, Caly, Selenos, Slc25a16, Pcdhb18, Map9, Pspc1, Cadps2, Tsfm, Pgpep1l, Ctdspl, Oma1, Snrnp25, Traf2, Ttc21b, Fbxl2, Mknk2, Tfap4, Tifa, Endod1, Fut8, Tedc2, Abcc5,
Rab8a, Mrps26, Zfp74, 4933407L21Rik, Acss1, Hoxd4, Mmgt2, Rcbtb1, E2f2, Art3, Anapc2, Junb, Bpi, Fzd5, Fto, Gm5447, Ap3s1, Slc7a4, Ntpcr, Uqcrfs1, Zfp36l2, Ikbkb, Gm21983, Spink4, Zbtb24,
Ptk2, Dok4
